Organism: Mus musculus
Source: Gene Ontology annotations
Aspect: molecular function
Evidence codes: IBA biological aspect of ancestor; IDA direct assay; IEA electronic annotation; ISO sequence orthology

Genes annotated directly (2):
- Il6ra: contributes to, ISO | enables, IDA PMID:1312474; IDA PMID:27893700; ISO
- Il6st (interleukin 6 signal transducer): contributes to, IBA; IEA; ISO | enables, ISO

GO term: interleukin-6 receptor activity
Combining with interleukin-6 and transmitting the signal from one side of the membrane to the other to initiate a change in cell activity.
Identifier: GO:0004915
Synonyms: IL-6 receptor activity; IL-6R
Parent terms: is a cytokine receptor activity
